Organism: Mus musculus
Source: Gene Ontology annotations
Aspect: biological process
Evidence codes: IMP mutant phenotype; ISO sequence orthology

Genes annotated directly (5):
- Sphk2 (sphingosine kinase 2): involved in, IMP PMID:20959514; ISO
- Taco1: acts upstream of or within, IMP PMID:27319982
- Phb2 (prohibitin 2): involved in, IMP PMID:20959514; ISO
- Sco1: acts upstream of or within, IMP (occurs in heart) PMID:28973536
- Atp7a (ATPase, copper transporting, alpha polypeptide): involved in, ISO

Further genes annotated to more specific terms (3):
- Myo5a (myosin VA)
- Coa8
- Alox5 (arachidonate 5-lipoxygenase)

GO term: regulation of cytochrome-c oxidase activity
Any process that modulates the frequency, rate or extent of cytochrome-c oxidase activity.
Identifier: GO:1904959
Synonyms: regulation of cytochrome c oxidase activity; regulation of NADH cytochrome c oxidase
Parent terms: is a regulation of proton transport; is a regulation of transmembrane transporter activity; is a regulation of oxidoreductase activity
Child terms with annotated genes: positive regulation of cytochrome-c oxidase activity (4)
